P505-15
Homo sapiens, DGIdb

Targets (5):
- CBL (Cbl proto-oncogene): JAX-CKB
- FGR (FGR proto-oncogene, Src family tyrosine kinase): inhibitor; GuideToPharmacology
- FLT3 (fms related receptor tyrosine kinase 3): JAX-CKB
- MAP3K9 (mitogen-activated protein kinase kinase kinase 9): inhibitor; GuideToPharmacology
- SYK (spleen associated tyrosine kinase): inhibitor; GuideToPharmacology, TTD, TdgClinicalTrial
